Phenotype: retina spots
Species: Mus musculus
Database: Mouse Genome Informatics, Mammalian Phenotype annotations of single-gene genotypes
Description: the appearance of roundish lesions on the retina, frequently white, and may be due to inflammation, degeneration, vasculitis, exudates, edema or mineral deposits
Identifier: MP:0012671
Synonyms: retinal spots
Parent terms: is a abnormal retina morphology

Genes whose perturbation gives this phenotype (26):
- Crb1 (crumbs family member 1, photoreceptor morphogenesis associated): Crb1<rd8>/Crb1<rd8> PMID:30372741
- rd14: rd14/rd14
- Cpfl4: Cpfl4/?
- Nphp4 (nephronophthisis 4 (juvenile) homolog (human)): Nphp4<nmf192>/Nphp4<nmf192>
- Slc4a5 (solute carrier family 4, sodium bicarbonate cotransporter, member 5): Slc4a5<tvrm77>/Slc4a5<tvrm77> PMID:35216333
- Cpfl2: Cpfl2/?
- nmf131: nmf131/nmf131
- Nmf128: Nmf128/?
- Cacna1f (calcium channel, voltage-dependent, alpha 1F subunit): Cacna1f<nob9>/Cacna1f<nob9> PMID:30445045; Cacna1f<nob9>/Y PMID:30445045
- Pde6a (phosphodiesterase 6A, cGMP-specific, rod, alpha): Pde6a<nmf282>/Pde6a<nmf282>
- Crx (cone-rod homeobox): Crx<Rip>/Crx<+> PMID:24382353
- Trpm1 (transient receptor potential cation channel, subfamily M, member 1): Trpm1<nob11>/Trpm1<nob11>
- Gucy2e (guanylate cyclase 2e): Gucy2e<cpfl9>/Gucy2e<cpfl9>
- nob10: nob10/nob10
- Rpgrip1 (retinitis pigmentosa GTPase regulator interacting protein 1): Rpgrip1<nmf247>/Rpgrip1<nmf247>
- Cep290 (centrosomal protein 290): Cep290<rd16>/Cep290<rd16> PMID:16632484
- Tulp1 (TUB like protein 1): Tulp1<rd18>/Tulp1<rd18>
- Lama1 (laminin, alpha 1): Lama1<nmf223>/Lama1<nmf223> PMID:20048158
- Ctnna1 (catenin alpha 1): Ctnna1<Tvrm5>/Ctnna1<Tvrm5> PMID:26691986
- Tmem98 (transmembrane protein 98): Tmem98<Rwhs>/Tmem98<Rwhs> PMID:11929848; Tmem98<Rwhs>/Tmem98<+> PMID:11929848; Tmem98<em1Siggs>/Tmem98<em1Siggs> PMID:37419942
- Prph2 (peripherin 2): Prph2<Nmf193>/Prph2<+> PMID:18763016
- Grk1 (G protein-coupled receptor kinase 1): Grk1<tvrm207>/Grk1<tvrm207> PMID:26427409
- nmf268: nmf268/nmf268
- Ap1g1 (adaptor protein complex AP-1, gamma 1 subunit): Ap1g1<fgt>/Ap1g1<fgt> PMID:27090238
- Mfrp (membrane frizzled-related protein): Mfrp<rd6>/Mfrp<rd6> PMID:10967077; Mfrp<rd6-2J>/Mfrp<rd6-2J>
- Rpe65 (retinal pigment epithelium 65): Rpe65<rd12>/Rpe65<rd12>; Rpe65<tvrm148>/Rpe65<tvrm148> PMID:21052544; Rpe65<rd12-2J>/Rpe65<rd12-2J>; 1 more
